Factor: Smarca5 (SNF2 related chromatin remodeling ATPase 5)
Species: Mus musculus
Database: ChIP-Atlas target genes
Method: ChIP-seq peaks within 1 kb of the transcription start site, averaged over public experiments; at most 1,000 genes are listed

Genes ranked by mean peak score (1000):
Oasl1, Asmt, Vps36, Nipsnap2, Rapgef1, Arf1, Kdm3b, Irak2, Vps13d, Ermp1, Haspin, Rab12, Exosc8, Alg5, Tmbim4, Dusp12, Gm13290, Gm13289, Gm13285, Fra10ac1, Miso1, Lrrc59, Gm13288, Trp53rkb, Tatdn3,
Nsl1, Afap1l2, Man2b2, Pnpla6, Mrpl39, Ctdsp1, Gm13276, Tmem242, Cox19, Ncbp3, Dhrs13, Gtf3c3, Smarcd1, Cdc73, Sh3glb1, Scaf8, Fbxo7, Psmd3, Dpy19l4, Bptf, Dtd1, Sec13, Vps28, Parl, Snrpb2,
Kdm1a, Ankrd46, Stx16, Dennd6b, Mrpl44, Adprs, Mrps2, Sfi1, Zfp746, Lsm11, Gm13287, Dcaf10, Gne, Pomk, Dram1, Pex3, Adat2, Trp53rka, Chd1l, Zfp11, Cdk5rap1, Raf1, Gm13272, Xtbd1, Ambra1,
Pigz, Rhbdf1, Top3b, Slc30a1, Fam171a2, Rad54l2, Gm13283, Tbc1d9b, Hjurp, A730008H23Rik, Cab39, Gins4, Wdr41, Vps72, Nbn, Ttc5, Fzd2, Dmap1, Med13, Ints15, Atg101, Nvl, Dennd4b, Ppa2, Slc9a1,
Crbn, Patz1, Nudt17, Mnat1, Psmg3, Nudt15, Fmc1, Ddx18, Rabggta, Hmgxb4, Ccdc88a, Ndufc1, Wdr70, Atp5mc2, Cilk1, Ankrd52, Cdiptos, Cdipt, Rrp15, 5730455P16Rik, Pkn3, Ifnz, Gm2237, Bms1, Gm13275,
Ccdc71, Eps15, Arl8b, Ptcd1, Exoc2, Cpsf4, Rai1, Got2, Ccdc124, Endov, Ndufs7, Top1mt, Nuf2, Ddx47, Tamm41, Pxylp1, Hif1an, Ccdc57, Rubcn, Fyttd1, Mrpl1, Ccnc, Palm, Eif3g, Aaas,
Klhl20, Zfat, Snx18, Steap1, Dph1, Tefm, Mterf1a, Kansl3, Tsfm, Nsmce4a, Agfg1, Kmt2d, Med4, Vamp4, Ndufaf4, Smim8, Vps18, Psmd6, Palb2, Dctn5, Gorasp2, Gfm1, Dnttip2, Kdelr1, Rhot1,
Chd9, Zfyve9, Sar1b, Polr3e, Pigq, Tirap, Mterf1b, Mmgt2, Lrrc75a, Clpb, Gulp1, Tmcc2, Stag1, Mrps31, Abcc5, Atad2b, Ptms, Ext2, Commd2, Wiz, Eeig2, Vps25, Slc48a1, Zfp661, Mrps5,
Insr, Cenps, Uchl5, Ro60, Nup54, Trip4, Drg2, Ap1g1, Ank, Mrpl30, Mitd1, Rpl36, Trim46, Krtcap2, Zdhhc18, Inhbe, R3hcc1, Cdc16, Pigo, Lrig2, Spry1, Nsfl1c, Taco1, Bola3, Cul5,
Becn1, Snrpd1, Sh3pxd2a, Asl, Fut10, Carm1, Aars2, Fam171a1, Pten, Frg2f1, Foxj3, Ark2n, Sco2, Mrpl58, Scap, Samd9l, Crls1, Sspn, Psmf1, Celf5, Ciao3, Pfdn5, Psma1, Btbd8, Tmem106c,
Cstf1, Aurka, Eif4e2, Syngr1, Ppp2cb, Dhx30, Coil, Ca13, Uqcrc1, Nbeal2, Gnpda1, Ano6, Mkrn2, Acbd6, Vps37d, Mrps16, B4galnt1, Rint1, Lyrm9, Lpcat4, Traf6, Mien1, Dhodh, Mrps23, Noc3l,
Inpp5e, Cep135, Rnpepl1, Krr1, Gemin4, Dbil5, Piezo1, Ndufc2, Trim65, Pdcd5, Snrnp27, Ccbe1, Nob1, Arhgef19, Acp2, Zc3h7a, Tob2, Dus1l, Kras, Prickle1, Ndufaf6, Lrp6, Kctd18, Dux, Pfkfb3,
Phax, Gbp3, Aldh7a1, Wdr36, Nle1, Cnot8, Zfp469, Bend3, Get1, Aanat, Ptprm, H13, Cr1l, Aar2, Tex2, Nploc4, Tedc1, Ulk2, Shox2, Tab1, Rgl2, Gemin7, Stx18, Adrm1, Zfp398,
Rnf216, Gm3636, Cdkn2b, Lsp1, Fam227b, Dtwd1, Bhlhe40, Rbbp5, Usp30, Ap4e1, Rbm34, Heatr5a, Wrap53, Trp53, Reps1, Dcp1a, Rbm17, C1qbp, Tcea1, Dhrs4, Carhsp1, Tmem167b, Csk, Setmar, Zfp560,
Aldh18a1, Vmn2r4, Pet117, Kat14, Fbxw8, Ythdf2, Gabpb2, Dph7, Borcs5, Rnf115, Polr3c, Ybey, Mcm3ap, Fhip2a, Cirbp, Smc3, Ptpn3, Vps4a, Gm3667, Smg8, Gaa, Erfe, Sec22b, Mnd1, Ddx46,
Nt5c, Nae1, Mtf2, Mtf1, Ca7, Rnf214, Pcsk7, Siral2, Ncbp2, Ncbp2as2, Pcbp2, Ciz1, Ccin, Rnf6, Prrg2, Nosip, Rbm45, Hs1bp3, Zfp770, Pabpc4, Atxn7l1, Ccdc107, Mxi1, Cfap20, Fam3c,
Ankrd40, Tnrc18, Bdnf, Gm13279, Gm13278, Rtel1, Dpp8, Ndufa12, Trpc4ap, Hemk1, Arhgef12, Alg10, Fads2, Slc35a3, Mrps18c, Helq, Ddx56, Slc36a1, Ddx1, C2cd5, Opa1, Mtg1, Champ1, Dhx8, Tnpo1,
Rasal2, Exosc4, Mapk9, Gm13286, Kansl1, Gm13277, Slc35b2, Gosr1, 2610042L04Rik, Smarcc2, Nphp3, Gtf2h2, Atpaf1, Nme1, Uckl1, Saal1, Mkrn3, Ints14, Dnmbp, Mtbp, Mrpl13, Cnot10, Tmem260, Ppm1f, Pomt1,
Ap3s2, Afmid, Usf2, Snrpa1, Ptpn21, Mphosph10, Mcee, Them4, Rnf187, Fxn, Etfbkmt, Polr1has, Polr1h, Sem1, Gnptab, Sh3glb2, Slc44a1, Nt5m, H4f16, Mrpl21, Ighmbp2, Smim30, Tsen15, 2200002D01Rik, Meaf6,
Cltc, Rnf139, Mob3b, Arhgap42, App, Trio, Cdc14b, Mafa, Rnf43, Ano8, Chct1, Vps45, Ttll6, Rev1, Mlst8, Ndufaf1, Rfc5, Phrf1, Upf3a, Fam133b, Rps3a1, Sppl2a, Ccdc110, Polr2c, Tma16,
Pafah2, Rsad1, Katnbl1, Ints12, Gstcd, Apobec3, Fam8a1, Sh3gl1, Fan1, Abca2, Stoml2, Smim12, Tmem270, Mrpl3, Mettl25, Ccdc59, Taf1c, Polr2j, Usp42, Ndufs4, Fbxl15, Tap2, Akap17b, Morf4l1, Gins3,
Arpc1b, Npas4, Tbc1d12, Taf5, Tomm5, Ints1, Mthfd2l, Xrn1, Ufl1, Dact3, Dock5, Ctnnb1, Cpped1, Cav1, Arid2, Eef1ece2, Eef1akmt4, Alg3, Bag6, Ggnbp1, Foxs1, Bak1, Anp32b, Antkmt, Tmem170,
Cpsf1, Ago1, Nop14, Grk4, Proser1, Nhlrc3, Ndufs2, St6galnac6, Dtx3l, Atp5mj, Acsf3, Mmadhc, Exosc6, Ttc7b, St6gal1, Def8, Zfp64, Zfp609, Pdrg1, Cenpu, Ccz1, Tprkb, Rpl38, Nat8f1, Mrps14,
Dhx16, Agk, Zfp148, Tbc1d7, Cdk17, Tctn3, Pnisr, Padi1, Epc1, Entpd1, Dnajc11, Tbc1d19, Snrpe, Hsp90ab1, Ddx20, Cpq, Cstf2t, Wwp1, Tsen54, Hlcs, Zfp41, Slc24a3, Rab32, Pfdn4, Pdgfra,
Uspl1, Rhog, Ppp5c, Dpep2, Nceh1, Eps15l1, Eif2b3, Brd7, U2surp, Shcbp1, Prpf4, Mtmr6, Cdc26, Ssrp1, Mtres1, Lsm5, Sp2, Sema4c, Ttc4, Tchp, Kat6a, Atmin, Dsel, Stag2, Nrg1,
Cnn3, Synj2, Tlcd1, Kifc5b, Utp25, Snrpd3, Plekhm3, Gucd1, Ets2, Cpe, Ppard, Pds5b, Nifk, Cfap418, Mkx, Diaph1, Rptor, Tdrd7, Tcf7l1, Stat6, Epdr1, Chd8, Nfkb2, Mrps33, Grk5,
Hbq1b, Dtwd2, Sgms1, Rufy2, Ipo9, 2310057M21Rik, Notch2, Mettl9, Med23, Rpl10a, Rab3ip, Mdm2, Dctn6, Cfap298, Ccdc38, Amdhd1, Trappc5, Polr2h, Hoga1, Edc4, Clcn2, Por, Dync1li2, Rbsn, Plag1,
Galk2, Cops2, Pmpcb, Rrp8, Raly, Ilk, Mrps15, Clcc1, Bcl6b, Sh3bp5, Psmd12, Matn2, Lmtk2, Limk2, Dgkz, Zmpste24, Ocrl, Glipr2, Socs1, Dynlt2a2, Dynlt2a3, Ctdsp2, T2, Ppip5k2, Gin1,
Fuca1, Fem1a, Sdhaf3, Pigc, Ift46, Avl9, 4930558K02Rik, Nlrx1, Trap1, Tmem191, Nol11, Ndufb10, Tfeb, Stx8, Cfap52, Znhit3, Rab29, Ints7, Dtl, Acss2, Hnrnph1, Ddost, Slc35b1, Zfp276, Vps9d1,
Fam149b, Ecd, Tex261, Pstk, Ndufb8, Zfta, Klhdc10, Mapk1ip1l, Atxn7l2, Ap5b1, Kif1b, Ccdc91, Tas1r1, Nol9, Ppil3, Nif3l1, Pop7, Jrk, Islr2, Ermardl2, Thumpd2, Tcte3, Ermardl1, Ehd2, Them6,
Mef2a, Usp3, Tstd3, Kazald1, Fem1b, Arpc3, Mob4, Erlin2, Zfp341, Tyw3, Itpr1, Cryz, Spr, Med11, Zzz3, Rpl29, Nfat5, Minpp1, Ptcd2, Mrps27, Eif2b5, Rmp24, Slx1b, Bola2, Rdh14,
Pop5, Slc2a4, Fdxacb1, Cfap68, Zfp638, Rps20, Nckipsd, Frg1, Romo1, Nfs1, Dand5, Apol7a, Fbxo42, Utp3, Rpl7l1, Dhx33, Cacybp, Mical3, Bdh2, Mettl21a, Abr, Trabd2b, Rusc2, Erbb3, Galt,
Tgm2, Rdh10, Kifc1, Zcchc4, Dhcr7, Srp19, Spart, Pxk, Ptpn2, Pcid2, Dnm1, Cul4a, Srek1ip1, Sf3a3, Cwc27, L3mbtl3, Banp, Abt1, Nelfb, Mrm1, Slc25a5, Pts, Dennd10, Dgcr6, Kctd6,
Gdf5, Ackr3, Trmu, Slc52a3, Retreg2, Esco1, Cnppd1, Mapk14, Kdm5b, Arl14ep, Pcnx1, Alkbh3, Alad, Ythdc2, Slc39a3, Cep120, Necap1, Tomm22, Tent5b, Lsg1, Hmgcs2, Rtca, Neto2, Nek4, Oma1,
Kifap3, Slc1a4, Lpp, Api5, Tmem134, Timeless, Rbm4b, Gpam, Gnb2, Aip, Aqr, Ankle1, Zbtb39, Dop1a, Lrp12, Caskin2, Rpl22, Pdzd9, Pbld2, Hnrnph3, Madcam1, Flt3l, Commd1, Tlr2, Arl2,
Smarcd2, Dab2, Pmm1, Homer3, Fbxo47, Trib3, Fbxo30, Rps19bp1, Pou2f1, Man2a2, Letmd1, Timcc, Cenpb, Rnf14, Cxxc5, Calm1, Trim69, Klhdc2, Grn, Trrap, Denr, Tmem11, Man2c1, Cdk14, Snx17,
Eif2b4, Zkscan8, Tesk1, Rilp, Nudt1, Mrm2, Tmem222, Ttc21b, Dnlz, B4galt7, Ppif, Ogt, Myo1h, Klhdc4, Dusp1, Dip2b, Det1, Abtb3, Sgpl1, Irak1, Aurkaip1, Rpp14, Htd2, N4bp2l2, Tmem158,
Gm14288, Zcwpw2, Azi2, Arhgap39, Selenom, Idh1, Ints5, Hectd1, Fam234a, Crebzf, Tram1, Ptprv, Ptpn7, Kctd15, Anapc5, 1110038F14Rik, Srp68, Meltf, 1600014C10Rik, Gtf2b, Gadd45a, Faf2, Ppp1ccb, Ppp1cc, Muc1,
Kdm8, Paip1, Wtap, Ubqln4, Spns1, Nkiras2, Mrpl38, Lamtor2, Ube3d, Celf1, Snai2, Igfbp4, Otos, St7, Rffl, Rabl2, Tsn, Sgk1, Pgghg, Olfm1, Hook2, Hbq1a, Fancd2, Emc3, Cbl,
Prcp, Ddias, Tpst1, Rtn4, Nus1, Fnta, Plin3, Mxd4, Atp6v1h, Rrbp1, Irak3, Col6a2, Appl2, Vps37c, Npc1, Nit2, Mcm5, Slc25a20, Pdss1, Crem, Cpne8, Chordc1, Rars1, Otud3, Zfp764
